Organism: Danio rerio
Source: FishEnrichr library GO Cellular Component 2018
Set type: genes annotated to a Gene Ontology cellular component

Genes (34):
agk coa3a coq2 etfdh fis1 fundc1 fundc2 gdap1 gdap1l1 mcu mcur1 micu1 mpc1 mpc2a mpc2b mul2 pet100 rhot1a rhot1b rhot2 sco2 slc25a19 slc25a3a slc25a3b smdt1b
tafazzin timm17a timm17b timm23a timm23b tmem11 tmem177 tomm20b uqcc3

Set: integral component of mitochondrial membrane (GO:0032592)
